# CDP-choline pathway

Organism: Macaca mulatta
Source: Gene Ontology annotations
Aspect: biological process
Evidence codes: IBA biological aspect of ancestor; IEA electronic annotation

The phosphatidylcholine biosynthetic process that begins with the phosphorylation of choline and ends with the combination of CDP-choline with diacylglycerol to form phosphatidylcholine.

Genes annotated directly (4):
- CHKA (choline kinase alpha): involved in, IBA
- CHKB (choline kinase beta): involved in, IBA
- PCYT1A (phosphate cytidylyltransferase 1A, choline): involved in, IEA
- PCYT1B (phosphate cytidylyltransferase 1B, choline): involved in, IEA

Identifier: GO:0006657
Synonyms: Kennedy pathway; phosphatidylcholine biosynthesis from choline
Parent terms: is a phosphatidylcholine biosynthetic process
